Organism: Homo sapiens
Source: miEAA, GO Annotations indirect mature

microRNAs (141):
- hsa-let-7b-5p
- hsa-miR-1-5p
- hsa-miR-101-3p
- hsa-miR-10b-5p
- hsa-miR-1206
- hsa-miR-1233-5p
- hsa-miR-124-3p
- hsa-miR-1249-5p
- hsa-miR-1250-3p
- hsa-miR-1273h-3p
- hsa-miR-128-3p
- hsa-miR-129-5p
- hsa-miR-1298-5p
- hsa-miR-1305
- hsa-miR-130a-3p
- hsa-miR-130b-3p
- hsa-miR-130b-5p
- hsa-miR-137-3p
- hsa-miR-141-3p
- hsa-miR-148b-3p
- hsa-miR-153-5p
- hsa-miR-154-3p
- hsa-miR-15a-5p
- hsa-miR-15b-5p
- hsa-miR-16-2-3p
- hsa-miR-16-5p
- hsa-miR-182-5p
- hsa-miR-192-5p
- hsa-miR-195-3p
- hsa-miR-195-5p
- hsa-miR-196b-5p
- hsa-miR-19a-3p
- hsa-miR-19b-3p
- hsa-miR-200a-3p
- hsa-miR-21-5p
- hsa-miR-22-3p
- hsa-miR-26a-5p
- hsa-miR-26b-3p
- hsa-miR-26b-5p
- hsa-miR-27a-3p
- hsa-miR-27a-5p
- hsa-miR-297
- hsa-miR-299-3p
- hsa-miR-29b-3p
- hsa-miR-301a-3p
- hsa-miR-301b-3p
- hsa-miR-302c-5p
- hsa-miR-30a-5p
- hsa-miR-30c-1-3p
- hsa-miR-30c-2-3p
- hsa-miR-30e-5p
- hsa-miR-3149
- hsa-miR-3166
- hsa-miR-3190-3p
- hsa-miR-335-3p
- hsa-miR-335-5p
- hsa-miR-33a-5p
- hsa-miR-34a-5p
- hsa-miR-3613-5p
- hsa-miR-3658
- hsa-miR-3666
- hsa-miR-3667-3p
- hsa-miR-3671
- hsa-miR-3678-3p
- hsa-miR-3689d
- hsa-miR-3690
- hsa-miR-382-3p
- hsa-miR-424-5p
- hsa-miR-4295
- hsa-miR-4426
- hsa-miR-4491
- hsa-miR-451b
- hsa-miR-454-3p
- hsa-miR-4635
- hsa-miR-4638-3p
- hsa-miR-4647
- hsa-miR-4651
- hsa-miR-4657
- hsa-miR-4662b
- hsa-miR-4698
- hsa-miR-4699-5p
- hsa-miR-4719
- hsa-miR-4720-3p
- hsa-miR-4729
- hsa-miR-4753-3p
- hsa-miR-4755-3p
- hsa-miR-4761-5p
- hsa-miR-4771
- hsa-miR-4779
- hsa-miR-4781-3p
- hsa-miR-4804-3p
- hsa-miR-487a-3p
- hsa-miR-494-3p
- hsa-miR-495-5p
- hsa-miR-497-5p
- hsa-miR-5006-5p
- hsa-miR-500a-5p
- hsa-miR-510-3p
- hsa-miR-519a-3p
- hsa-miR-519b-3p
- hsa-miR-519c-3p
- hsa-miR-519d-3p
- hsa-miR-520d-5p
- hsa-miR-524-5p
- hsa-miR-526b-5p
- hsa-miR-548d-5p
- hsa-miR-548e-5p
- hsa-miR-561-3p
- hsa-miR-567
- hsa-miR-5692a
- hsa-miR-5696
- hsa-miR-578
- hsa-miR-579-3p
- hsa-miR-582-5p
- hsa-miR-607
- hsa-miR-608
- hsa-miR-6089
- hsa-miR-652-3p
- hsa-miR-664b-3p
- hsa-miR-6731-5p
- hsa-miR-6734-3p
- hsa-miR-675-3p
- hsa-miR-6756-5p
- hsa-miR-6757-5p
- hsa-miR-6766-5p
- hsa-miR-6778-5p
- hsa-miR-6788-5p
- hsa-miR-6797-5p
- hsa-miR-6833-5p
- hsa-miR-6838-5p
- hsa-miR-6851-5p
- hsa-miR-6853-3p
- hsa-miR-6878-5p
- hsa-miR-7154-5p
- hsa-miR-7844-5p
- hsa-miR-8060
- hsa-miR-8063
- hsa-miR-8085
- hsa-miR-9-3p
- hsa-miR-9-5p
- hsa-miR-98-5p

microRNA set: negative regulation of hepatocyte apoptotic process (GO:1903944)
